# Flared lower limb metaphysis

Organism: Homo sapiens
Source: Human Phenotype Ontology gene annotations

The presence of a splayed (i.e.,flared) metaphyseal segment of one or more long bones of the leg.

Genes with this phenotype in their diseases (1):
- POLR1A (RNA polymerase I subunit A): acrofacial dysostosis Cincinnati type (OMIM:616462, 1/3)

Further genes annotated to more specific terms (5):
EZH2, COMP, TRPV4, COL11A2, COL2A1

Identifier: HP:0030307
Synonyms: Flared metaphysis of lower limb bone
Parent terms: is a Flared metaphysis
Child terms with annotated genes: Flared femoral metaphysis (5)
